GO term: dipeptidyl-peptidase activity
Species: Mus musculus
Database: Gene Ontology annotations
Description: Catalysis of the hydrolysis of N-terminal dipeptides from a polypeptide chain.
Identifier: GO:0008239
Parent terms: is a exopeptidase activity
Aspect: molecular function
Evidence codes: EXP inferred from experiment; IBA biological aspect of ancestor; IDA direct assay; IEA electronic annotation; ISO sequence orthology; ISS sequence or structural similarity

Genes annotated directly (7):
- Ctsc (cathepsin C): enables, IEA; ISS; ISO
- Dpp7 (dipeptidylpeptidase 7): enables, IDA PMID:28728022; IEA; ISO
- Fap (fibroblast activation protein): enables, EXP PMID:10629066; EXP PMID:11330865; EXP PMID:15133496; EXP PMID:9688278; 4 more
- Dpp8 (dipeptidylpeptidase 8): enables, IEA; ISS (negatively regulates pyroptotic inflammatory response); ISS; IBA; 1 more
- Dpp3 (dipeptidylpeptidase 3): enables, IEA; IBA; ISO
- Dpp9 (dipeptidylpeptidase 9): enables, EXP PMID:24223149; IEA; ISS; ISS (negatively regulates pyroptotic inflammatory response); 2 more
- Dpp4 (dipeptidylpeptidase 4): enables, IEA; ISS; IBA; ISO

Shown not to apply (2):
- Dpp10 (dipeptidylpeptidase 10): enables, ISO
- Dpp6 (dipeptidylpeptidase 6): enables, ISS
